microRNA set: BAD-BCL-2 complex (GO:0097138)
Species: Mus musculus
Database: miEAA, GO Annotations indirect mature

microRNAs (24):
mmu-miR-466k mmu-miR-1904 mmu-miR-425-5p mmu-miR-466d-5p mmu-miR-16-5p mmu-miR-34a-5p mmu-miR-340-5p mmu-miR-3098-3p mmu-miR-15a-5p mmu-miR-3105-3p mmu-miR-466p-5p mmu-miR-503-5p mmu-miR-181a-5p mmu-miR-466e-5p mmu-miR-1187 mmu-miR-449a-5p mmu-miR-466i-5p mmu-miR-466a-5p mmu-miR-429-3p mmu-miR-466l-5p mmu-miR-204-5p mmu-miR-497a-5p mmu-miR-210-3p mmu-miR-195a-5p
